Set: ERK/MAPK Targets R-HSA-198753
Species: Homo sapiens
Database: Enrichr library Reactome 2022
Set type: genes taking part in a curated pathway
Resource: https://reactome.org/download-data

Genes (22):
DUSP3, DUSP4, DUSP6, DUSP7, KCNH8, MAPK1, MAPK11, MAPK14, MAPK3, MAPK7, MEF2A, MEF2C, PPP2CA, PPP2CB, PPP2R1A, PPP2R1B, PPP2R5D, RPS6KA1, RPS6KA2, RPS6KA3, RPS6KA5, VRK3
